Set: male pronucleus
Species: Homo sapiens
Database: Harmonizome dataset COMPARTMENTS Text-mining Protein Localization Evidence Scores
Description: The pronucleus originating from the spermatozoa that was involved in fertilization. (Gene Ontology, GO_0001940)
Set type: cellular component
Association: protein-cellular component associations from automated text-mining of biomedical literature
Measurement: association by text-mining

Genes (76):
NLRP9, FOXE1, CBARP, PHF7, IFI30, HSF2, LBR, H2AC20, H2AC18, H2AC19, PRM1, HSPA1B, USP47, CLNK, HIRA, OR3A1, CYP3A7, H3-3A, H3-3B, HSPA1A, PRM2, HSF1, H4C9, H4C15, H4C14,
H4C11, H4C6, H4C5, H4C4, H4C1, H4C12, H4C2, H4C3, H4C8, H4C13, H4C16, IRAG2, H1-10, H3-7, CDK1, COLEC12, DSPP, TUBA1A, OVGP1, CSH1, DNMT3A, TACSTD2, PLCZ1, PARD6A, CSH2,
F9, DNMT3L, TDG, TBP, OR10A4, SETDB1, ALB, TNP2, ZP4, SMARCC1, SMARCA1, PRIM1, CHD1, CENPA, ACTB, H1-9P, FUT3, ACTG1, DNMT3B, STAT4, SPAG9, SUZ12, RGPD3, PLA2G6, SMARCA4,
DLK1
